Structure: medial preglomerular nucleus
Species: Danio rerio
Database: Alliance of Genome Resources curated wild-type expression
Description: Preglomerular nucleus which is located between the lateral and caudal preglomerular nuclei of the caudal tuberculum. From Neuroanatomy of the Zebrafish Brain.
Identifier: ZFA:0000390
Synonyms: medial preglomerular nuclei
Parent terms: is a preglomerular nucleus
Aspect: zebrafish anatomy

Genes expressed here (12):
- dre-mir-221 (microRNA 221): (Adult, RNA in situ) PMID:17711588
- kiss1ra (KISS1 receptor a): (Adult, immunohistochemistry) PMID:31471710
- anos1a (anosmin 1a): (Adult, RNA in situ) PMID:22472058
- gad1b (glutamate decarboxylase 1b): (Adult, RNA in situ) PMID:19673006
- hcrtr2 (hypocretin receptor 2): (Adult, RNA in situ) PMID:17941721
- pcdh19 (protocadherin 19): (Adult, RNA in situ) PMID:25612302
- anos1b (anosmin 1b): (Adult, RNA in situ) PMID:22472058
- setd5 (SET domain containing 5): (Adult, RNA in situ) PMID:36613611
- pink1 (PTEN induced kinase 1): (Adult, immunohistochemistry) PMID:20600915
- grm1a (glutamate metabotropic receptor 1a): (Adult, RNA in situ) PMID:23047810
- fbrsl1 (fibrosin like 1): (Juvenile:Days 30-44, RNA in situ) PMID:28626003
- pcdh17 (protocadherin 17): (Adult, RNA in situ) PMID:25612302
